Set: riley-day syndrome
Species: Homo sapiens
Database: Harmonizome dataset DISEASES Text-mining Gene-Disease Association Evidence Scores
Description: OMIM mapping confirmed by DO. [SN]. (Human Disease Ontology, DOID_11589)
Set type: disease
Association: gene-disease associations from automated text-mining of biomedical literature
Measurement: association by text-mining

Genes (48):
- ELP1 (elongator acetyltransferase complex subunit 1)
- ELP3 (elongator acetyltransferase complex subunit 3)
- ACTL7B (actin like 7B)
- ACTL7A (actin like 7A)
- DBH (dopamine beta-hydroxylase)
- NGF (nerve growth factor)
- CTNNAL1 (catenin alpha like 1)
- UNK (unk zinc finger)
- SRSF3 (serine and arginine rich splicing factor 3)
- TMEM245 (transmembrane protein 245)
- MAOA (monoamine oxidase A)
- STMN2 (stathmin 2)
- NTRK2 (neurotrophic receptor tyrosine kinase 2)
- DST (dystonin)
- MYO5A (myosin VA)
- REST (RE1 silencing transcription factor)
- POU4F1 (POU class 4 homeobox 1)
- CXCL14 (C-X-C motif chemokine ligand 14)
- NGFR (nerve growth factor receptor)
- AGL (amylo-alpha-1,6-glucosidase and 4-alpha-glucanotransferase)
- MCOLN1 (mucolipin TRP cation channel 1)
- HNRNPA2B1 (heterogeneous nuclear ribonucleoprotein A2/B1)
- TAC1 (tachykinin precursor 1)
- CALCA (calcitonin related polypeptide alpha)
- ICAM3 (intercellular adhesion molecule 3)
- H3-7 (H3.7 histone (putative))
- H3-3B (H3.3 histone B)
- H3-3A (H3.3 histone A)
- HAND2 (heart and neural crest derivatives expressed 2)
- ACO2 (aconitase 2)
- TUBA1A (tubulin alpha 1a)
- CTSA (cathepsin A)
- SOX10 (SRY-box transcription factor 10)
- DDC (dopa decarboxylase)
- NOG (noggin)
- MMUT (methylmalonyl-CoA mutase)
- NTF3 (neurotrophin 3)
- RUNX3 (RUNX family transcription factor 3)
- PXN (paxillin)
- NPS (neuropeptide S)
- TACR1 (tachykinin receptor 1)
- CA4 (carbonic anhydrase 4)
- PAX3 (paired box 3)
- TH (tyrosine hydroxylase)
- REN (renin)
- SOX9 (SRY-box transcription factor 9)
- NPPA (natriuretic peptide A)
- LCAT (lecithin-cholesterol acyltransferase)
